Organism: Homo sapiens
Source: CellMarker 2.0
Tissue: Undefined
Condition: normal

Marker genes (1):
- PAX7 (paired box 7): experiment (PMID 32011235)

Cell type: Putative myogenic stem cell, Undefined
Papers: Transcriptional landscape of myogenesis from human pluripotent stem cells reveals a key role of TWIST1 in maintenance of skeletal muscle progenitors. eLife 2020 (PMID 32011235)
